Set: Abnormal Nephrogenic Zone Morphology MP:0011334
Species: Mus musculus
Database: Enrichr library MGI Mammalian Phenotype Level 4 2024
Set type: genes associated with a phenotype
Resource: http://www.informatics.jax.org/

Genes (10):
- Slit2 (slit guidance ligand 2)
- Vegfa (vascular endothelial growth factor A)
- Bicc1 (BicC family RNA binding protein 1)
- Pax2 (paired box 2)
- Bcl2 (B cell leukemia/lymphoma 2)
- Bmp4 (bone morphogenetic protein 4)
- Foxd1 (forkhead box D1)
- Ptgs2 (prostaglandin-endoperoxide synthase 2)
- Pbx1 (pre B cell leukemia homeobox 1)
- Spry1 (sprouty RTK signaling antagonist 1)
